# Chlorbycyclen

Organism: Homo sapiens
Source: DSigDB
Evidence: approved drug, PubChem bioassay activity

Targets (1):
- OPRM1 (opioid receptor mu 1)
